ChIP_MYCN_18555785
Homo sapiens, Harmonizome dataset ESCAPE Omics Signatures of Genes and Proteins for Stem Cells

Study: PMID:18555785
Set type: PubMedID
Association: gene-PubMedID associations by PubMedID of publication reporting gene signature
Measurement: association by data aggregation

Genes (2161):
PLEKHF2, DAP, APIP, FBL, LRRC2, CSTF1, NEURL1, PFN1, AURKAIP1, CENPL, AP4M1, RANBP2, KBTBD8, CREBL2, HACL2, PCED1A, ALKBH5, NCEH1, ZFR2, TRIM59, CIRSR, PGGHG, POU3F1, LSG1, ARL6,
MIGA2, MANF, MAP4K3, NUF2, INTS15, C9orf78, SMC3, PDS5A, MEPCE, TXNDC11, NR2F6, TRAPPC5, GOLIM4, KDM3A, CHAC1, SUN2, SRSF10, DUT, SOCS4, ZNF274, CCT8, DNAJC2, GRN, RPTOR, REEP3,
MTSS1, PLEKHJ1, TOMM34, MCFD2, STK16, COMMD10, KIF2A, KAT6A, SELENOT, DCAKD, HDHD2, CD2AP, SMG1, BRD3, HSPBAP1, LRRC59, TIMM9, C2orf42, CYC1, MROH8, SFSWAP, MANEA, ZNF143, KIAA0319L, CDC14B,
HLTF, E2F1, C8orf82, SLC16A13, NASP, PARP1, ZBED4, GTF2H1, MRM3, UBB, METAP2, RBM4, TOP2A, GTF2H3, TIMM44, ZBTB1, DENND5B, SLC30A7, EPHB3, GPR176, NUP93, SERF2, FGFRL1, AZIN1, SEC11A,
AHCYL2, UBE2Q2, LENG8, SEC61A1, CNOT4, SIAH1, TCP1, RNF185, ANKLE2, PCNT, MBTPS1, RCC2, HNRNPM, TAF8, TMUB1, PCNP, OGG1, IFT20, PHLDA1, OSBPL8, PELP1, TOP1, KAT5, CRYZ, ACAD10,
SUPT3H, PRPF38A, PSMB4, PNRC2, SLC35E3, HNRNPK, TBC1D2, PITRM1, TMEM234, AGBL5, GTF2F2, RNF139, CCNI, DDIT3, SPTBN1, LIPE, SLC25A13, RPS6KA6, ZFP3, TUBGCP5, ZNF202, MGAT1, DYRK3, SYPL1, NCOA1,
SPIN1, SAT1, PIK3C3, FAAP20, FN1, MRPL52, NIPSNAP1, TTLL12, TCF25, MLLT10, NUDCD2, SAP30, CXorf38, CDC73, PHF8, PRKCSH, TMEM167A, UBFD1, UBE2D3, NDUFB5, CMAS, MRPL9, MCOLN1, PGAM1, HMGB2,
GTF2A1, C1orf159, PURA, BRCA2, EIF5, POLDIP2, CFAP300, PPIA, RABGGTB, BANP, RIOK2, TRIP6, FTO, NCAPD3, ZMYM6, SOS1, FOXH1, FARSA, CEP76, BSG, ZBTB44, SNRPG, HDLBP, PRUNE1, PHF5A,
SH2B3, PIGW, YWHAE, BORA, CDK12, CIPC, FAM149B1, RGL2, USP10, NCAPH2, CAPZA2, CDK13, PRADC1, ZC3H13, CLN3, ASXL2, JRK, CCDC47, ELP1, RAB3IL1, C8orf33, RCBTB1, NOL8, FTH1, KCTD5,
GOSR1, NSL1, ANP32B, JMJD6, TOMM7, SCD5, RAB33B, PARP3, MAP2K5, RBM4B, SMARCA4, MAP7, ALDH18A1, C12orf60, CAMK2G, RXRB, TMEM198, UBN2, RWDD1, IGSF9, POLR3A, HARS1, ARHGDIA, RAB30, GDPGP1,
RNF32, ASS1, SCAF4, LNPK, XRN2, CCDC88A, SEMA6A, CDC42SE1, HNRNPUL1, FOSL2, ZNF2, PIGV, TXNRD2, PHLDA3, LIAS, CACNG3, WDR53, OGDHL, INHBE, GCLC, CYB5R2, ZMAT5, DNAAF10, UBE2B, GINS2,
MTRR, STAG1, WWP1, UCKL1, NEK11, RPS20, PITHD1, DNAJC16, ATP11A, NNT, DDX39B, LAMTOR1, XPNPEP3, SLC33A1, NOL11, TBC1D17, ILK, GTF3C6, AMMECR1L, MRPS18B, GPN3, DCAF11, CTCF, SCAF11, BNIP1,
SASH1, MLEC, PKM, GABRA5, AGPAT5, RNF115, EME1, RALGDS, LEFTY1, FERRY3, C16orf90, HCFC1, SMURF2, CDC42BPB, ITPR3, NFATC2, BOD1L1, DENR, SH2B2, KPNA1, TOMM40, CBR4, UBL3, WTAP, GOLGA2,
NDUFAF3, BAK1, TBCK, SLIRP, NOP10, CYB561, UBE2C, PSMC2, SPRING1, METTL21A, RFNG, SLC25A39, RAF1, DHPS, DDX3X, SLC20A1, SOD1, NCOA5, GLS, ARRDC1, DARS2, FAF1, DCAF17, FAM133B, ERLIN1,
ANKMY2, RNMT, DIAPH1, JAK2, XKR5, LRRC58, GRK4, LIMS1, PRDX4, SGO2, SLTM, TDRD3, NDUFS7, IPO8, LARP1B, PCGF6, AKIP1, G3BP1, THOP1, CLK4, TRMO, KRAS, KLHDC10, SLC35B1, TTC4,
TAF5, GAN, SRFBP1, MRPS5, SERBP1, PIMREG, DYNC2I2, FBXO8, COA5, FKTN, PDLIM1, PPP4R3B, FOXM1, ORAI1, CIAO2B, NDUFAF7, CDC20, KPNA3, CDPF1, KLHDC4, GMCL1, CEP57, MAP3K4, AKAP19, CHLSN,
NUP188, FKBP3, DPP8, B3GNT7, ABHD10, RHOT1, UBE3A, BTBD9, MMS19, QTRT1, SRM, SKIL, CATSPER2, AKAP8L, TANC1, VCF1, ABCC1, PRKAB1, MTRFR, MRPL16, NUPR1, LCORL, NEK2, IQCK, TCEA2,
PSME4, SUGP2, MRNIP, LSM2, WASHC4, ELL, FASTKD4, DMAC2L, POLR2I, SNX5, STAM, P2RY2, FRA10AC1, MRPL30, YLPM1, TATDN2, MBOAT2, KLF9, UNC45A, SOCS5, SHLD2, RBL1, ARID1A, FOXRED2, GTF3C4,
IFT140, RBKS, HNRNPUL2, LRRC57, EMC10, XKR8, NOP16, XXYLT1, CDH1, P4HA2, SCAMP5, MED21, NPTN, NF2, AKAP12, GTPBP4, CYB5B, MSANTD3, TIA1, KANSL1, EPM2AIP1, SLC7A5, MAN1B1, HFM1, FAM76B,
MRPL49, COPG1, OXNAD1, ADIPOR1, TRIAP1, CDC123, RRM1, ASPSCR1, FBXW2, UBA5, ZFAND3, HHEX, CC2D1A, ACP5, HAUS2, MARS1, RIOX2, KLF16, PPCS, BCAP29, SORL1, GNB1, WDHD1, LOC102288414, CARM1,
PES1, SACK1G, MEF2A, ETFA, RASGEF1C, PHB2, SNN, ARL2, ERCC8, RHPN2, ARL3, SAFB2, EID1, SECISBP2, DSN1, NRBF2, SPATS2, UBXN8, GTF3C2, COX5A, SLC7A7, APPL1, BTBD10, SMIM19, LRRC14,
SHC1, KLHL12, YPEL1, B4GALNT4, CHSY1, TFRC, COPE, PAICS, PARP11, HSP90AA1, JUNB, FAM117B, ATG4B, SLBP, NFKBIL1, MCM4, RABGAP1, PRDX5, CNPY2, SLC27A3, PSPC1, PTP4A1, TUFM, CHTF8, UBTD1,
LRRC42, VPS52, GLG1, TMEM169, STIM2, B4GALT4, PCDHGA1, MOB4, OSGEP, TMEM266, BAG6, SLC25A28, KLF15, PIK3R2, CCNE1, HYOU1, SBNO1, UBE2D2, RELA, GNPTAB, NUDCD3, KBTBD4, CALM3, HSPA9, CMC2,
GLRX2, CCT3, PRKACA, APBA1, NDUFB11, GLI2, LRSAM1, MAP3K10, GANAB, PIM3, SVIL, MTERF3, PINX1, CHMP7, MAX, IRF2BPL, TXNDC9, UTP4, USP28, DUS1L, LAP3, PIM1, CNOT3, ZFC3H1, ROM1,
PPP1R12A, PARD6B, RICTOR, NCBP2, IRS2, CCNL2, ZCCHC7, LMF1, NEGR1, RFX1, ENTPD4, MLF2, BRD1, RUVBL2, MOCS2, MLXIP, TBC1D24, SAP18, MRM2, PER2, ODAD3, BAP1, PPP1R10, MATCAP1, CEP85,
CHCHD4, PAPOLA, GFM2, ESYT1, GLRX3, CCDC126, GRPEL2, TSLIG1, DPH7, UGT8, DTYMK, MAPK7, NPEPPS, ECHDC1, PPA1, OGA, RAB7A, PUS1, DLG1, CFDP1, HBP1, ZBED3, CCPG1, SASS6, PIH1D2,
POLR2B, RALY, TAMALIN, SRSF1, GCLM, TRIM26, FCHSD2, PSAT1, RAB5A, HERPUD2, NDUFAF1, C5orf22, GK5, NOP2, XPO6, ERO1A, LRRC41, CHAF1B, GPR19, ZBTB6, POM121, HDGF, MAPK1, MFSD11, RASSF1,
ZFP90, TACC1, CENPP, ACO2, PNPLA6, TAF9, RNF4, NPPB, RECQL4, STAM2, DISP3, NECTIN1, EIF3A, PHACTR4, NSUN2, RAB24, TIMM10, RARS2, SLC39A13, DPYSL2, SRP19, TIMM8A, TXLNA, CAPRIN2, MACROD2,
SERTAD2, TFPT, CARMIL1, CCDC171, TXNDC17, DCP1A, AP2M1, DNAJA3, ACRBP, ZDHHC16, SLC12A9, MRPL32, PPP4R3A, ATF7, DDX42, CFAP68, CDV3, PLA2G6, CTBS, PYCR1, FTL, G6PC3, LMLN, TERT, ZFP41,
UGP2, KSR1, HMG20A, SLC49A4, ECT2, U2SURP, GGNBP2, AMPD2, TADA3, FBXL18, UCHL3, SLC25A1, RPGRIP1L, ARHGEF39, MRPL45, SRPRB, P3H4, FKBP6, BRD8, STX4, HMGCR, AMDHD2, RBBP6, BPTF, ARID4B,
HPS5, TMEM203, TNPO3, TRIM23, VRK3, TBCC, MAP2K6, EZH2, TTC21A, EIF1AD, TUBD1, ADGRV1, TAX1BP3, SLC10A7, ALG1, LDB1, RNF149, MBTD1, C1orf35, RYR2, UBAC2, ARPC1A, SYNCRIP, COMMD5, MGAT2,
RND2, FOXA3, RHBDD3, ANKRD37, EFHD2, FDX1, ALDH1A2, CFAP52, CIP2A, ARHGEF17, MT3, BRAT1, EIF4A1, ALDH3A2, SOX2, ARGLU1, HORMAD1, PRKAR2A, CHUK, TTC14, ZBTB37, AIRIM, SENP1, LSM3, CAMLG,
ALG13, RPA2, AARS1, DDX5, ATP5MC1, TBK1, CDK8, CHMP2A, SLC9D1, MEF2D, CHERP, IFRD1, CUL3, USP16, SYF2, MRPS18A, EMC4, KLHL7, SLC38A12, POLE, REV1, XPO4, RAB1A, GID4, SUSD6,
NDUFA13, DPP9, DEPDC1B, PLSCR3, GPAM, NDOR1, MTNAP1, KNTC1, HES1, LRRC1, ERH, IER5L, AFG2A, BCKDHA, NT5DC3, NDUFA7, MID1IP1, NCOR1, MRPS16, RERG, CERS5, SLC12A8, NOTCH2, SESN1, DLL4,
WIPI1, NPHP4, TNK2, TSEN34, VAPA, HNRNPH3, GNAZ, MAT2B, NPR1, IKBIP, TMEM42, GOSR2, GDAP2, FBXO22, SPATA1, SET, ELP2, DPAGT1, SRGAP2, DDX31, OSER1, AZI2, SAV1, BRME1, STAT3,
CHST12, UQCRH, CNST, ZBTB25, ZFP36L2, DRC9, TRAPPC1, SGTB, METTL3, ABCF1, UBTD2, RPL3, RIC1, NUP133, BZW1, MTCH2, GPC2, WFS1, FBXO36, SKA3, TMED2, COG8, AHRR, VWA2, DLGAP4,
FIP1L1, MSL1, NFXL1, QRICH1, TEF, CEP83, BRD4, LRRFIP1, MLLT1, ERO1B, CHMP5, NMT2, ZNF189, RUSC2, SPTAN1, PHKB, PALS1, CRTC1, MTMR4, IMP4, LEMD2, FBXO5, HERC2, LIF, PREPL,
ST3GAL1, ESPL1, RTN4R, GGA3, CNR1, CTDP1, RPS26, TMEM43, PRR11, MRPL51, PRPF6, USP6NL, SDC4, THAP2, NAA60, CDK19, SMG8, CRY1, HINFP, ADAR, CCDC134, NOL7, HOGA1, PPIG, CCNE2,
KEAP1, NAPA, ANAPC7, SEC24C, CDT1, SNAI3, NCAPD2, ELOVL4, PRDX2, MAT2A, NHLRC2, EPS15L1, DEDD, PLEKHA3, ISCU, EIF3B, RAB12, TAPT1, FUT8, PSPH, TAS1R1, PTGES2, NOTCH1, MXD4, HDAC3,
FAM216A, ZKSCAN2, BTBD1, LRIG3, MCMBP, GGCT, EP300, PLIN3, GTPBP6, TBC1D25, FMNL3, MNT, ZBTB26, ATG5, RNF17, PPP1R15A, LRRC8D, RPL19, DERL3, YIF1A, BRPF1, MRPS9, TOP6BL, H2AZ1, ETAA1,
PTPRS, PALS2, RPP38, HAUS1, ADH5, TOMM20, NR1D1, ATP7B, UBXN2A, DR1, DHX33, NUP50, TYMS, NUCLEOLIN, CCNC, RAD23B, SLC30A6, PSMC5, UBE2Q1, CCDC124, SNX8, RAD51AP1, TAF5L, ATF2, IPO7,
POGLUT1, TUBA1B, SRSF2, HERC4, ITPRID2, ENOPH1, MAP2K4, NIPSNAP3A, SLC44A1, PRPF3, LYPLA1, BOLA2, CBFA2T2, RPS28, TMEM167B, SNAPC5, KBTBD12, PCK2, ATXN3, NARF, MZT1, COIL, CNPPD1, PLD3, CLASP1,
FOXJ3, IP6K1, TCP11, PITPNB, BOLL, JAM2, FBXO45, SCAP, PPP1R7, SGTA, PBRM1, MKS1, GLS2, PRSS50, HNRNPC, RAB5IF, TET2, KIF15, PIP4P1, SLC25A32, MACO1, SWI5, SLC30A1, MBD2, ZBTB49,
ENKUR, MRPL43, ALDH7A1, EIF5A, ZC3H8, LFNG, AVPI1, SOCS3, IFT38, GCN1, DCAF13, POP1, TMEM107, FNDC3A, DAXX, NAA38, MTG1, GGPS1, LDHB, TSLIG3A, ACAP3, STX12, ENO3, MYL4, RAD17,
SLX4IP, IGFBP2, PPM1L, TMX1, ADD1, PDE4A, RRM2, FBXL9P, CCNA2, AHI1, NKAIN2, PXK, RPL35A, APEX1, YES1, FASTKD2, POLG2, ITGB3BP, MTDH, DHRS13, SART3, ABCF3, TCF15, FBXL5, XBP1,
NUPR2, ADNP, NRF1, BAG4, MVD, PIDD1, USE1, CKS2, RPS4X, C11orf65, PICALM, NDUFB2, CCNY, SURF6, SLX1B, GADD45GIP1, CENPU, RIDA, MIMS1, UTP3, SNRNP48, TRAPPC10, H3-3A, CDKN2AIP, DOHH,
ANP32E, MORC3, XTBD1, NUTF2, ALG5, GNPNAT1, ASB7, CLNS1A, CDIN1, RIF1, HNRNPDL, ACAA2, PAXIP1, DOT1L, IFT54, SETD1A, TMEM97, LRBA, CBX5, DYNLL1, PHOSPHO1, PCBP1, HAT1, DPY19L4, CLK2,
AMT, FOXP4, ALYREF, VPS26B, MAFG, PARP2, EPRS1, MCPH1, RO60, MYCBP, QTRT2, ELOVL6, GNPAT, NUP62, HILPDA, C1orf174, GEN1, SPRED1, MLLT11, MRPL44, RPL14, JAGN1, PSMC1, FAM91A1, RNF145,
RAB10, ATRIP, SEC61B, RGL1, PLEKHG4, IRAK1BP1, YY1, PHYH, ZC3H14, PSMB3, STK40, LAMC1, NCKAP5L, MSH6, NSD1, STXBP4, CIART, DHRS1, TRA2B, NSUN3, DTX4, PCMT1, KMT5C, TSN, XPO5,
AKAP9, FIZ1, ABCA1, CCDC14, FNDC3B, VDAC1, CIB1, GABARAP, TEPSIN, WDFY1, RPAP1, STAG3, MSH2, MCM8, ASTE1, NOPCHAP1, RRP9, MAP1LC3B, HIBADH, PARK7, PCNX4, NAA30, FGD4, CIAPIN1, HS6ST1,
C6orf62, TAF15, MAP3K9, HSPA14, CSTF2, NUP210, AP3M1, UBE2S, APBB3, HNRNPU, CCDC88C, CHEK2, PURB, OSGIN2, NCOA4, DYNLT2B, GNAO1, CLOCK, STK10, ROMO1, RABL3, TTC13, DAZAP1, DLC1, LSM14A,
RPL41, KBTBD3, NUP214, REV3L, UBE2I, IGHMBP2, LNPEP, VAC14, ADPRH, PSTK, GNL3L, CYP39A1, TDRD1, SCRIB, COX18, H2BC6, GPT2, SPAG5, MYCL, SND1, CCNF, FDX2, UBC, E2F7, GPS1,
AP2A2, DNAAF19, PIH1D1, NCKAP1, MED26, ALAD, VMP1, GGNBP1, RAD51C, DHX29, KIAA1143, EID2, TRIP12, SOCS2, SDF4, TPR, UBE2E3, VDAC2, SLC25A27, INSR, FAT1, GPD1L, GSKIP, NOA1, RAB21,
NCK1, LSM11, SLC26A2, RAB8B, GZF1, NR2C2AP, C10orf88, DYRK1B, MYH10, BRAP, PARG, NFAT5, ABCA3, ZBTB9, SMAD7, C14orf39, KHDC4, TRMT61A, GFPT1, ATP6V1G2, COA8, TAF12, MRPS27, PARP12, NUP58,
ANKS1A, HOXC13, MFAP3, AIG1, SLC31A2, RAN, WNT9A, PHF7, PHAF1, OPA3, PTDSS2, GPR180, ISCA1, PTPN1, PPM1H, CITED2, DPH5, XRCC4, MYBBP1A, ARL6IP6, ENC1, TM9SF2, ZDHHC12, MCM3AP, LSM7,
LOC101929327, COG4, CCNB1, DDX27, TBC1D1, HSD17B11, CMTM4, RANBP9, MATR3, INTS12, AP1G1, SLC39A6, TIPE1, ESYT2, ITPR1, YBX1, ACAD11, THOC1, AP4B1, LIG3, NCDN, IMPDH2, HARS2, MIPEP, EIF3D,
TRIM25, ATP6V1A, RNF126, CFAP74, SUPV3L1, ARF6, MMAA, MRPL12, EDEM2, RNF13, OSTM1, SRSF3, ZNF148, LYST, DGAT2, WDR77, CISD1, HAUS8, TSC1, GABPB1, CALM1, ATP6V1H, CDIP1, CSDE1, CDK9,
RNF166, DNAJB1, PLEKHG3, EIF4A2, SUDS3, B3GALNT2, FLCN, RING1, CLPTM1L, UHRF2, HIP1, PPIL4, MRPL21, SLC66A1, TPX2, EHD1, UBALD2, SRRT, RFXANK, KHK, CYB561A3, ISG20L2, TIMM23, SSR1, EDRF1,
CLINT1, NUDT9, SMC1A, MAPKAPK5, XRCC5, WDR27, SNRPA1, CYFIP1, B4GALT1, PTCD3, PPP2CB, SMIM15, PTBP1, CCNG1, ADSS2, RRAGC, CHRNA7, POLR3E, ACTR2, SARAF, FHIP2A, RDX, PREP, PPP1R15B, GYS1,
RNF24, IFNAR1, DNA2, UBL4A, BLOC1S3, POLR2A, SNAPC4, NEK4, METAP1, CKAP4, TPP2, ARHGEF7, DICER1, C22orf23, JMY, SERP1, IPPK, ZC3H11A, STIL, KIT, SMG5, LRRC40, STMN1, EIF2B1, MRE11,
DROSHA, TPD52L2, BTAF1, GIN1, ENTPD6, CLCN3, RPS16, METTL4, TOM1L1, ABHD4, NMNAT1, BUD31, SNAI1, ZFP62, ATP7A, UBA52, SAP25, SENP5, EPOP, XPC, DBP, NDUFAB1, GUK1, SMCR8, POU2F1,
MBOAT7, MAOA, MITD1, MAF1, HSF1, ADRM1, CCT6A, MATCAP2, MAPK9, PGM2L1, TBL2, PENK, TAOK1, SLC2A6, SH3BP5L, NAA15, MAP2K7, ARPC4, LIG1, CCDC18, ZNF207, ATP6V1D, DGKZ, SSR4, DEAF1,
MBD1, MCM3, PDXK, SEPHS2, ACOT13, DESI1, DDB1, OGT, NID2, MKRN1, SLC17A5, PAM, POLR2D, TSLIG2, NFE2L2, ELF1, MACROH2A1, RPL38, USP12, AGAP3, NRROS, ODAD4, ORC2, PSME3, SNX17,
ATF1, ERCC6, IDI1, KCMF1, THEM4, CTNND1, SPESP1, ATP5MK, EXOC8, SMAD3, GNL2, ARID4A, ECE2, TRIM2, NFS1, RNF121, DIMT1, TIGD5, KIN, EXT2, TTC34, NKIRAS1, CCNJ, VPS33B, IST1,
FAM32A, SYPL2, RBM8A, OTUB1, UBL7, TM9SF3, KDM4C, RBBP8, U2AF1, TRPM7, ALDH6A1, EIF2B3, TBC1D10B, PER1, MTOR, PXYLP1, C12orf57, MAPK1IP1L, SPRED2, ARPC2, TMC6, POLR1E, PDAP1, FYN, WIPI2,
PHF12, KCTD20, LEMD3, VPS54, FOXO1, DDX20, PIGP, REXO2, ZDHHC21, OSBPL1A, TBL1X, MAPT, SUZ12, SGO1, SYNJ2, ATP5F1D, CNNM1, MYO9B, SLC19A1, PPIF, COQ4, EIF4G2, ABHD1, HDAC2, SMC4,
TOR1AIP2, SENP3, ADISSP, LZIC, COMMD9, NTAN1, C19orf67, FNBP4, ZMYND19, IDUA, CNIH4, ESRRA, NDUFS1, RAC1, CIZ1, SLC17A9, TCL1A, BIRC5, SMARCAD1, CETN3, ATAD1, C21orf91, CRAT, MYCN, AP5S1,
SEMA4G, CLTC, ARK2N, EHMT2, NOC3L, COX20, PTPRG, MBD6, CRKL, TRPC4AP, TBP, SPPL2B, MFSD2B, GBA2, DEF6, SPAST, SNX18, CDIPT, NSF, ABCD3, SSRP1, EIF1B, NAT9, MOB1B, RFC1,
SMAP1, CAMKMT, PIGG, ACOT7, CDK7, UBXN6, POP7, TMEM230, PMS2, FEN1, LETM1, SLX9, SLC16A1, UBR5, LARGE1, USP1, PSEN1, DNAJB11, DPH1, MTMR12, DAAM1, ULK2, CALM2, SEC31B, ACOX1,
GJC1, G3BP2, INPP5K, WAC, RARG, HNRNPLL, ANKRD17, SLC75A1, ENO1, LSM8, CNOT2, LRRC8B, CYP51A1, TBCB, CNOT9, ZDHHC5, NEIL2, MSI2, GPBP1L1, NOC4L, SLF2, VPS18, DNAJC1, USPL1, AURKA,
CLYBL, SUMF1, GADD45G, TRIR, SMNDC1, SLC1A4, RAD18, BTG3, CCDC59, HEATR3, PTMA, HMOX1, NPAT, MRPL47, RBBP4, BTG2, NAPG, WDR4, MPHOSPH10, SS18, KATNBL1, HELZ, C20orf96, ARPC5L, EIF5A2,
TTC19, ANKRD12, MRPL18, NME3, C5orf15, DBI, DERL2, RPS11, ERG28, ST13, MIX23, SURF1, HPS6, ORC6, ATP5MG, BCL7C, TSACC, LYRM4, CD2BP2, UCHL5, TWNK, NMRAL1, MRPL1, PLXNB1, FAM162A,
PABPC1, PSMA2, RNF167, PECR, SCAND1, MRPL13, WWP2, RBM19, RPAP2, DNTTIP2, TMEM44, ZNF277, UBE3B, TMEM179B, ADK, ZNF280D, EIF4G1, MTFR1, DDX49, KHDRBS1, TNFAIP3, STX16, ABCG1, UBQLN4, ODF2,
ZDHHC23, PA2G4, YARS1, C11orf24, GLOD4, WIPF1, P4HB, TXNRD1, SPOP, TRAF7, FTSJ3, LMNB1, CHORDC1, THAP11, ORMDL3, NAE1, GOLGA1, NCAN, SLC25A3, PPIL3, DHX9, TP53INP1, GMPPB, PDE8A, STARD6,
PGP, EIF4H, PATL1, PFN4, POLA2, USP15, PSMG1, RRAGB, METTL13, RPS29, ENTREP3, B3GNT1, ATXN2, CBL, CRELD1, WIPF2, KMT2A, INTS2, LAMTOR2, TBC1D22A, APBB2, VCPKMT, MCTS2, XPOT, CLPP,
PISD, TMEM132A, EIF2S1, DCUN1D5, STK31, EIF2S3, ZBTB12, NDUFAF5, RNF130, SAE1, GTF3C3, KDM1A, CPE, EEF2K, ANXA7, RPA1, BRWD1, TECPR2, IPO13, SIL1, ALG6, NSD3, PTCD2, CFAP184, POLH,
MUM1, PGD, MRPL20, TRAM1, MARK2, PHF21A, CENPQ, IVNS1ABP, TP53BP2, CACYBP, TLE6, HSPE1, LRP6, ZNF213, ATL1, ODC1, ARL6IP1, C6orf89, ACSL1, AMFR, ABCC10, MARF1, MPDU1, SP1, TOPORS,
RAD1, RBMXL2, HRAS, CRY2, STT3A, MTBP, CFAP210, INTS3, AP5Z1, SLC7A6OS, EXOSC8, GLUD1, METTL2A, SWT1, RAP1GDS1, ANO6, WDR59, RBM48, WAPL, FBLN1, OCIAD1, SLC35E1, SGSM2, SLC25A26, TMA16,
MFAP3L, CDK16, ZFYVE16, AGAP1, CCAR1, CCDC137, CENPM, XPNPEP1, ATXN7L1, ENDOV, ANKRD24, CDKL3, SLC15A4, TMEM131L, SNAI2, PLEKHA1, GDPD1, ATPAF2, ADAM17, ING5, SMYD4, RNPEPL1, RFC5, ESF1, LRRC8A,
ZBTB40, SLC25A16, HS2ST1, ZFP64, TLK1, POLR3B, PITPNC1, PCNA, RIC8A, ZDHHC3, S100PBP, RPF2, FADS2, PRPF31, ATPSCKMT, HAGH, ANAPC10, CTBP2, SMARCD1, SYT5, MDH1B, FXR1, VPS36, ATRNL1, GIPC1,
C11orf58, KDSR, NUCKS1, NANOS1, TBCEL, MTHFSD, BCAT2, ZFR, TMEM65, OXR1, YRDC, RASAL2, FIGNL1, PUM2, BRD9, SUMO2, PATZ1, SYNRG, LDHA, JCAD, RPS21, ZFP57, NTPCR, FKBP5, SRRM1,
FABP3, COX15, ANKRA2, AMACR, RIBC1, MTF2, TMEM41B, SLC25A40, USO1, CLBA1, METTL6, DNAJC11, MAP3K1, MXD3, CWF19L2, LSM1, PPP6R1, ATL3, USP4, DMAC2, NANOG, SELENOK, TDP2, DDX28, SIVA1,
RTF2, ME2, CPXM1, RYBP, EZR, CTNNA3, BBC3, ENAH, UFSP2, GABPB2, CEP95, ERGIC3, NSA2, DDAH1, HERPUD1, WDR70, INTS6, TTC21B, PPM1G, COQ9, CAMK2D, MAST1, ERI3, RCOR2, TFB1M,
PSMD5, HIF1A, YIPF3, DHX35, AP1G2, TRAPPC13, PBX3, ENTR1, CORO2B, SRRM2, KIF18B, TUBGCP4, SRD5A3, POT1, PPP4C, RNFT2, DNAJB9, GALNT11, PDHB, VMAC, SNTB2, MRPS2, ATP6V0D1, USP42, UBA1,
SUMO3, MGME1, KCTD9, GTF2IRD2, ARRB2, FBXO30, MRPL41, TEX22, TMCO1, PSMA7, TGIF2, RPLP2, FKBP2, TBC1D7, UBE2N, DSTYK, EXOSC4, ELK4, WDR6, TSSK6, FAM3C, RELL2, KCNMA1, MGLL, KIF20A,
THUMPD3, GLRX5, ABCB4, PIP4P2, MACROD1, ANKRD11, PRIM2, MORF4L2, MED17, TTPAL, CDC42EP3, DDX6, RPL13A, TRMT2A, ADPRS, MED22, CEP68, MANEAL, GPBP1, SP4, RPL9, NPM1, NIP7, TNFAIP1, PNPLA7,
IRF9, IFT25, SC5D, EIF3K, MAGI1, NUDT3, PFDN5, RNF20, IFT80, RAB8A, RGP1
